Gene group: Carbon-nitrogen hydrolases of cyclic amides (CNHCA)
Species: Drosophila melanogaster
Database: FlyBase gene groups
Identifier: FBgg0001337
Parent terms: subgroup of Carbon-nitrogen hydrolases (non-peptidase) (CNHNP)

Members (5):
- CG30016 (uncharacterized protein)
- CG4752 (uncharacterized protein)
- CG6106 (uncharacterized protein)
- CRMP (Collapsin Response Mediator Protein)
- r (rudimentary)
